# COV318

Organism: Homo sapiens
Source: Enrichr library DepMap CRISPR GeneDependency CellLines 2023
Set type: genes whose CRISPR knockout reduces the fitness of a cancer cell line
Resource: https://depmap.org/

Genes (230):
ACR, ADSS2, ALG10B, AMY2A, ANKRD11, API5, AQP12B, AQP7, ARF1, ARHGAP27, ARID2, ARL10, ARPC2, ASCC3, ASH2L, ATP5MC2, ATP5MG, ATXN10, BAP1, BIRC6, BRPF1, BTAF1, C1orf122, CAB39, CACNB3,
CAND1, CCDC43, CCDC93, CCNE1, CDC42SE1, CEND1, CEP131, CHGB, CHKA, CHTF8, CIAO2A, CIT, COXFA4, CRYGD, CTAGE9, CTDNEP1, CYP4F11, DCTN1, DGKA, DNLZ, DPH1, DPY19L2, DPY30, DROSHA, DSTN,
EEFSEC, EHMT2, EIF5AL1, ELF2, ELK1, ELOF1, ENPP7, ESRRA, FAAP20, FAAP24, FADS2, FAF2, FAM168A, FBLIM1, FBXO11, FERMT2, FLYWCH1, FOXM1, FOXO3, GALP, GGTLC1, GOLGA8R, GPI, GSDMA, H2AC8,
H2BC26, H2BC3, H3-4, H3C11, HADHA, HAPLN2, HCN2, HIGD2A, HK2, HNRNPA1, HUS1, IDH3A, IL9R, ILK, INTS14, INTS15, ISG15, ITGAV, ITGB1, JAZF1, KATNB1, KCNK4, KEAP1, KLF5, KNTC1,
KRT81, KRTAP10-1, KRTAP4-3, KRTAP5-3, LAGE3, LCE1B, LCE3A, LCE3C, LENG8, LGALS9, LLPH, LRRC37A3, MAEA, MALL, MAPRE1, MBTD1, MCRIP2, MCTP1, MED7, MEX3A, MIIP, MIOS, MLX, MRPL11, MYBL2,
MYCBPAP, MYRF, NAA35, NACA2, NACC1, NCKAP1, NCOA4, NDE1, NEUROG3, NFKBIE, NSMCE2, NSRP1, NUP58, OR10H5, OR4K1, ORC3, OVOL2, P2RY2, PABIR1, PARD6B, PAX8, PBRM1, PC, PI4KB, PLEKHM1,
PNISR, PPP6C, PPY, PRAMEF18, PRAMEF20, PRRC2A, PTBP1, PYM1, RABL2A, RANBP1, RASA4, RBM10, RBSN, RELA, RFFL, RFK, RGPD4, RIF1, RIPK3, RNF168, SCG5, SEPHS2, SEPSECS, SHLD2, SLC22A8,
SLC25A10, SLC25A28, SLC25A5, SLIRP, SLX9, SMARCA4, SMIM3, SMS, SOCS3, SOX10, SRRM2, STARD7, STEAP3, STRIP1, SUZ12, SVBP, TACC3, TAF13, TAF6L, TBL1XR1, TCERG1, TEAD4, THAP5, THOC6, TLN1,
TMEM270, TMSB10, TNNT2, TPRKB, TRAF2, TRAF3, TRIP13, TSC22D2, TSPYL5, TTLL11, TUBB2B, TXNRD1, TXNRD2, UBA5, UBE2G2, UBE2J2, UFC1, UFL1, UFM1, USP18, VPS16, VPS4B, WDR26, YAP1, YEATS2,
YIPF2, YTHDF2, ZC3H13, ZFC3H1, ZNF217
